Organism: Homo sapiens
Source: Enrichr library PFOCR Pathways 2023
Set type: genes read from a pathway figure of a published paper
Resource: https://pfocr.wikipathways.org/

Genes (19):
- APC (APC regulator of Wnt signaling pathway)
- SUFU (SUFU negative regulator of hedgehog signaling)
- KRAS (KRas proto-oncogene, GTPase)
- GLI1 (GLI family zinc finger 1)
- KIT (KIT proto-oncogene, receptor tyrosine kinase)
- LRP6 (LDL receptor related protein 6)
- TGFBR2 (transforming growth factor beta receptor 2)
- SHH (sonic hedgehog signaling molecule)
- GLI2 (GLI family zinc finger 2)
- BRAF (B-Raf proto-oncogene, serine/threonine kinase)
- EGF (epidermal growth factor)
- GSK3B (glycogen synthase kinase 3 beta)
- BAD (BCL2 associated agonist of cell death)
- EGFR (epidermal growth factor receptor)
- SMO (smoothened, frizzled class receptor)
- TGFBR1 (transforming growth factor beta receptor 1)
- PIK3CA (phosphatidylinositol-4,5-bisphosphate 3-kinase catalytic subunit alpha)
- PTEN (phosphatase and tensin homolog)
- OTOR (otoraplin)

Gene list: PMC5861627 F3
Study: PMC5861627
